tail of caudate nucleus
Mus musculus, Alliance of Genome Resources curated wild-type expression

Identifier: EMAPA:18548
Parent terms: is a brain nucleus; part of caudate nucleus
Aspect: anatomical structure

Genes expressed here (1):
- Lypd1 (Ly6/Plaur domain containing 1): (TS23, RNA in situ) PMID:21267068
